Set: Reactive airway disease
Species: Homo sapiens
Database: Enrichr library DisGeNET
Set type: genes associated with a disease
Resource: https://www.disgenet.org

Genes (27):
ADA ALMS1 BBS1 BBS4 CASP8 CDSN CFTR COX4I2 DOCK8 ERCC2 FLG GTF2H5 IDS LIFR LRBA MKKS NEK9 NFKB2 ODAD3 PEPD PEX5 PGF PGM3 SDCCAG8 SPINK5
TALDO1 TBX21
